Transcription factor: PRDM13 (PR/SET domain 13)
Species: Homo sapiens
Database: ChEA3 tissue library, all tissues
Content: genes co-expressed with the factor in samples of this tissue

Co-expressed genes (300):
RPRML CTC-209L16.1 ZNF324B TMEM121 RP11-1012A1.4 ZNF256 OR7E117P NT5M RP11-312A15.3 AC127070.1 ZNF628 IL37 OR7E125P RACK1 PTRHD1 RPS15AP27 OTUD7A HOXB7 RP11-1084A12.1 OTOP3 RP11-46I8.1 RPS10 NCLN IDI2 TRBV23-1
FAM86EP HES5 HOXD13 IGHV3-62 DUXAP7 COPS9 RP13-15M17.1 CTU1 TMEM240 HMX1 RPL13AP2 RP3-472M2.2 ENTPD7 MED4 SNRPA MRPS12 ME3 ZFP41 FFAR2 NOP16 RPL27 RPS28P7 RPGR ISL2 SRM
RPL17P26 RP11-91P24.3 RAC3 CHCHD10 POMGNT2 AC079767.3 MZT2B DCXR BCAP31P1 IMP3 BRSK2 NPM1P2 THOP1 MCAT ANKRD13B RPL7A RPL3P13 RPS8 RP11-256G5.1 RPL38P3 OTUB2 MRPL21 RP3-476K8.4 RP11-33E24.3 RPS3AP42
DPM2 RPL38P1 RPL23AP93 RPSAP55 NAA10 MMAB AF277315.13 CDKN2A NDUFAF8 COMTD1 TRAV13-1 HES4 RPL35P6 RPS7P6 CTD-2244C20.1 RP5-827C21.1 KB-1247B1.1 CLPP TECTB LRP3 EIF3KP1 SAMD11 FZD9 MAB21L2 NOX4
CTD-2086L14.1 RP11-229A12.2 LRFN1 HOXA9 ST13P5 TOE1 RPS6P20 THAP4 RP11-449H3.2 RP11-36C20.1 KB-1562D12.2 RP11-306I1.1 CTB-63M22.1 TMEM132E SYT2 RPS15AP40 TSSC4 RPL23AP20 ZMYND19 PLCXD1 NME2 SIVA1 RPL6P30 RP11-365O16.1 SLC6A5
RPL10AP5 GATD3 SETP21 TTC12 ARHGAP42P5 DNPH1 MTIF2 COPS7B RP4-706A16.3 CMSS1 RPS15AP17 ZNF703 RPL32 AC005786.3 AC098614.2 AC104308.2 RPL12P33 RP5-1009N12.1 NDUFS6 MRPS2 H2AC25 NKD2 RP11-53I6.1 RPS15 ALG3
CHMP3 NEFM METTL8 AC008065.1 WDR18 CTD-2218G20.1 PSMA8 RPL7AP38 PNMA6A TRBJ1-6 XXBAC-B444P24.10 PTMAP2 RP11-255I10.1 PIN4 AC007394.3 DDRGK1 ADCK2 GSX2 RP11-507E23.1 RP11-77O7.1 TBX1 RP11-435F13.2 NENF RP11-20O24.4 IKZF4
CTB-50L17.2 STRA13 RPL23A LAMP5 KIAA0753 RP11-425L10.1 RPS29 NKX2-5 AURKAIP1 POLRMT GAL RPL36AP39 B3GALT6 RPL7P39 COX20P1 CTD-2574D22.6 RPL17P22 FBL RRP1 HOXC4 LRRC61 PSENEN RP11-192C21.1 PRDX4 LRRC75B
BP-2171C21.6 NKX2-4 PRDM6 UQCRFS1 ATAD3A LRPAP1 SMO UBL7 AL078584.1 COCH RPS17 PUSL1 CTD-2270N23.1 KRABD5 RP1-59B16.1 CACNA2D3 ELP5 RPL3P4 POLR2MP1 RP11-257K9.8 HSF1 DBIL5P CRX CTD-2651B20.2 ZNF71
C1orf122 RANBP1 RPS7 CDT1 MTHFS PDCD5 C1QBP RP11-382H24.2 CLEC4M EIF3K FAU RP11-462L8.2 CENPV RPL17P25 ZNF653 LYLDT1 CCT5P2 DPH2 TRIP6 CCNQ ZNF516 RPL6P12 CTD-2161E19.1 RPLP1P6 RP11-44M6.3
RPS7P13 BCKDHA RP11-84O12.2 RP11-321C24.4 AC093106.6 GADD45GIP1 DUX4L18 COQ5 NME3 DDX54 AC012671.2 GHRHR SURF2 GLRX3P2 CTD-2301A4.1 LBX1 CTB-47B8.5 HMGB1P28 RPL18 RPS10P14 RPL36A RBM42 GPR32 RPL36AP26 POP7
RPS18 GPS1 WDR64 CIZ1 PROSER2 RPL38 NAA38 RPS2 ARPC3P1 PSMD8 HSPBP1 DUT RP11-84H6.1 SPSB4 PSMG1 RP11-214K3.25 CRYGD RP11-8P13.1 HOXA1 RPL6P25 SLC35G6 SLC1A7 STYXL1 NACA2 RPS8P10
